PMC6912064-CAM4-8-7669-s002.docx-0-NR4A3 NR4A3
Homo sapiens, Enrichr library Rummagene transcription factors

Study: PMC6912064
Set type: gene sets mined from supplementary tables of open-access papers
Resource: https://rummagene.com/

Genes (29):
NRAS, NRG1, NRG3, NSD1, NSD2, NTRK1, NTRK2, NTRK3, NUP93, PALB2, PARP1, PARP4, PAX5, PBRM1, PDCD1, PDCD1LG2, PDGFRA, PDGFRB, PIK3CA, PIK3CB, PIK3CD, PIK3CG, PIK3R1, PIK3R2, PMS2,
POLB, POLD1, POLE, PRKN
